Organism: Escherichia coli K-12
Source: Gene Ontology annotations
Aspect: molecular function
Evidence codes: EXP inferred from experiment; IBA biological aspect of ancestor; IDA direct assay; IEA electronic annotation; NAS non-traceable author statement

Genes annotated directly (1):
- pnp (polynucleotide phosphorylase): enables, EXP PMID:12162954; IDA PMID:13438894; EXP PMID:18812438; EXP PMID:4866865; 2 more

Complexes and other annotated entities (1):
- RNA degradosome: enables, NAS PMID:29136196

GO term: polyribonucleotide nucleotidyltransferase activity
Catalysis of the reaction: RNA(n+1) + phosphate = RNA(n) + a nucleoside diphosphate.
Identifier: GO:0004654
Parent terms: is a nucleotidyltransferase activity
